positive regulation of apoptotic process involved in morphogenesis
Bos taurus, Gene Ontology annotations

Any process that activates or increases the frequency, rate or extent of apoptotic process involved in morphogenesis.

Identifier: GO:1902339
Synonyms: up regulation of apoptotic process involved in morphogenesis; up-regulation of apoptotic process involved in morphogenesis; upregulation of apoptotic process involved in morphogenesis
Parent terms: is a positive regulation of apoptotic process involved in development
Regulates: positively regulates apoptotic process involved in morphogenesis
Aspect: biological process
Evidence codes: IEA electronic annotation

Genes annotated directly (2):
- NOTCH1 (notch receptor 1): involved in, IEA
- TNFRSF1A (TNF receptor superfamily member 1A): involved in, IEA
